Gene set: TORC1 signaling (GO:0038202)
Species: Danio rerio
Database: FishEnrichr library GO Biological Process GeneRIF Predicted zscore
Set type: genes predicted for the term from their co-expression with genes already linked to it

Genes (79):
- ajuba (ajuba LIM protein)
- rac1a (Rac family small GTPase 1a)
- cdh2 (cadherin 2, type 1, N-cadherin (neuronal))
- panx1a (pannexin 1a)
- fgfr1a (fibroblast growth factor receptor 1a)
- amotl2a (angiomotin like 2a)
- ybx1 (Y box binding protein 1)
- gli2b (GLI family zinc finger 2b)
- sae1 (SUMO1 activating enzyme subunit 1)
- chd7 (chromodomain helicase DNA binding protein 7)
- pip5k1aa (phosphatidylinositol-4-phosphate 5-kinase, type I, alpha, a)
- hcfc1a (host cell factor C1a)
- pcna (proliferating cell nuclear antigen)
- fzd7a (frizzled class receptor 7a)
- macf1a (microtubule actin crosslinking factor 1a)
- scrib (scribble planar cell polarity protein)
- rb1 (retinoblastoma 1)
- ep300b (EP300 lysine acetyltransferase b)
- ephb4b (eph receptor B4b)
- rad21a (RAD21 cohesin complex component a)
- id1 (inhibitor of DNA binding 1, HLH protein)
- wnt5b (wingless-type MMTV integration site family, member 5b)
- etv4 (ETS variant transcription factor 4)
- ssrp1a (structure specific recognition protein 1a)
- rock2a (rho-associated, coiled-coil containing protein kinase 2a)
- ror2 (receptor tyrosine kinase-like orphan receptor 2)
- gspt1l (G1 to S phase transition 1, like)
- sox19a (SRY-box transcription factor 19a)
- gpc4 (glypican 4)
- col18a1a (collagen type XVIII alpha 1 chain a)
- fermt2 (FERM domain containing kindlin 2)
- myh10 (myosin, heavy chain 10, non-muscle)
- kdm6ba (lysine demethylase 6Ba)
- prpf8 (pre-mRNA processing factor 8)
- alcamb (activated leukocyte cell adhesion molecule b)
- slc16a1b (solute carrier family 16 member 1b)
- tcf3a (transcription factor 3a)
- ddx39ab (DExD-box helicase 39Ab)
- cad (carbamoyl-phosphate synthetase 2, aspartate transcarbamylase, and dihydroorotase)
- vclb (vinculin b)
- smo (smoothened, frizzled class receptor)
- hdac1 (histone deacetylase 1)
- cdc25b (cell division cycle 25B)
- dld (deltaD)
- heatr1 (HEAT repeat containing 1)
- dcaf7 (ddb1 and cul4 associated factor 7)
- mmp15b (matrix metallopeptidase 15b)
- vangl2 (VANGL planar cell polarity protein 2)
- mcc (MCC regulator of WNT signaling pathway)
- e2f7 (E2F transcription factor 7)
- yap1 (Yes1 associated transcriptional regulator)
- dvl2 (dishevelled segment polarity protein 2)
- ncoa2 (nuclear receptor coactivator 2)
- lamb1a (laminin subunit beta 1a)
- aspm (assembly factor for spindle microtubules)
- akap12b (A-kinase anchoring protein 12b)
- nucleolin (nucleolin multifunctional protein)
- akt2 (AKT serine/threonine kinase 2)
- igf2bp1 (insulin like growth factor 2 mRNA binding protein 1)
- epha4a (eph receptor A4a)
- smarca4a (SWI/SNF related BAF chromatin remodeling complex subunit ATPase 4a)
- ctnna1 (catenin alpha 1)
- carm1 (coactivator associated arginine methyltransferase 1)
- ttk (ttk protein kinase)
- smarcc1a (SWI/SNF related BAF chromatin remodeling complex subunit C1a)
- elavl1a (ELAV like RNA binding protein 1a)
- fbn3 (fibrillin 3)
- lama1 (laminin subunit alpha 1)
- nusap1 (nucleolar and spindle associated protein 1)
- smad4a (SMAD family member 4a)
- pard6gb (par-6 family cell polarity regulator gamma b)
- esco2 (establishment of sister chromatid cohesion N-acetyltransferase 2)
- col4a5 (collagen type IV alpha 5 chain)
- frem1b (Fras1 related extracellular matrix 1b)
- fbl (fibrillarin rRNA 2'-O-methyltransferase)
- sptan1 (spectrin alpha, non-erythrocytic 1)
- adar (adenosine deaminase RNA specific)
- ctcf (CCCTC-binding factor (zinc finger protein))
- plxnb2a.1 (plexin b2a, tandem duplicate 1)
